HELT (helt bHLH transcription factor)
Homo sapiens, ChEA3 tissue library, circulatory

Content: genes co-expressed with the factor in samples of this tissue

Co-expressed genes (300):
VN1R65P, OR5AS1, KRT8P38, CYP2C56P, MTCO2P31, XTBD1P3, RP11-728D14.6, KRTAP22-2, OR8U1, OR8U8, NDUFA5P7, IL6RP1, AF146191.8, AL133475.1, CDY22P, OR4N5, RFPL4AP7, IGKV6D-41, CTD-2526A2.5, RP11-684B20.1, C2orf69P2, RP11-10A7.1, RFC5P1, EIF4EBP2P3, RP11-336F14.1,
NLRP9P1, OR9G9, SLC4A1APP2, CTD-2117L12.3, OR4K5, RP11-356O22.4, TREML2, OR5A2, OR5D13, NDUFA5P6, AC005033.6, SERF1AP1, SGO1P2, OR5M11, RP11-67H24.1, OR4V1P, NF1P9, RP1-137F1.3, LIPK, LIN28AP1, DNTT, EZH2P1, MRM3P2, RP11-139F4.2, RP11-368M16.5,
RP11-463M16.5, OR4A15, CYP4F24P, ENPP7P14, RNF212B, RP3-425C14.6, RP11-335E8.1, MTND2P40, FCRL4, OR6C2, TOPAZ1, HMGB4, DEFB4A, CYP2C19, AKR1B1P2, RP11-58H15.3, AIFM1P1, OSBPL9P4, MTCO3P16, AC005255.5, GJA10, GAGE12C, GAGE12D, LA16C-2F2.5, RARRES2P7,
OR8B12, RP4-775C13.3, OR5AL1, PRR20A, PRR20B, PRR20D, PRR20E, PRY, PRY2, CDKL4, MOXD2P, RP11-983G14.5, SSX9P, OR5BP1P, RP11-819M15.1, USP9YP26, AK3P4, RCBTB2P1, OR4G2P, RP11-277E18.2, AC104772.1, RP11-1042B17.4, RP1-57E3.1, EEF1B2P3, PPP1R26P2,
PRR20C, OR4M1, RP11-434C1.6, PDYN, RP11-304C12.4, C1orf185, OR5AC1, OR2T35, RP11-100G15.10, YWHAQP7, RPL23P4, RP11-762B21.5, MTND1P3, RP11-497J7.4, RP11-510I21.1, RP11-79C23.1, OR6Y1, LACC1, RP11-432B6.3, RP13-461N9.2, IGKV3D-20, OR4K2, RPL29P32, LCA5, MROH4P,
RP11-662B19.1, RP11-463C14.1, PGLYRP3, MKNK2P1, ZNF354B, SPO11, KRTAP21-4P, OR6T1, CFAP58, RP5-967N21.7, PRODH2, OR7H1P, OR10K2, DDX39BP1, LL0XNC01-116E7.5, GJA1P1, COMMD3-BMI1, ACTR3P3, GUCY2GP, TRAJ18, OR5D16, TRAV29DV5, OR4K12P, VWC2L, ATP7B,
OR4N3P, RP3-407E4.3, MTATP6P15, OR1D4, CLRN2, MTND4LP24, PRR32, OR2G6, TMCO5A, RP3-400B16.2, ENOX1, TRIM64EP, RIOK3P1, SELENOV, AC073069.2, OR2AO1P, RP11-491H9.4, TRBV7-8, RP11-686D22.2, FSIP1, RP11-159D12.5, OR10H4, CCL11, APLF, RP11-65B7.2,
COX6CP12, FGF7, ITGB1P1, AC090625.1, HSD11B1, RP4-620E11.4, BPIFA1, TAAR6, ODF4, GTF2IP2, OR7E24, ZAR1, MTND3P5, ADAMTS6, RP11-84A14.6, UGT2B27P, RPL39P6, PSKH2, RP11-1006G14.3, ANKRA2, AC068831.17, AC090094.1, RPL31P60, KLF2P4, FAP,
NANOGP6, RPS15AP27, RP11-578F21.6, AC005255.3, UGT2A3, KRTAP10-7, CSHL1, TAS2R40, UBE2D3P3, CYP3A52P, LRRC15, RP13-619I2.2, TEX13D, NPR3, CYLC2, RP11-466H18.1, ZMAT4, ATF1P1, IRF2, HTR3E, CATSPERE, OR6C74, MTND5P25, SOFU1, LIPM,
OR51R1P, RPEP1, FER1L6, TAS2R10, RP4-724P12.2, IRAK1BP1, DPP4, AC018512.1, LIM2, NMNAT1P1, C21orf140, OR5AN1, FST, IFNA13, UMOD, NACAP6, LIPN, RPS3AP2, ANKRD31, STEAP2, RP11-745I13.1, CDYL, MTND1P9, SPANXN5, RP5-891H21.5,
MTND5P18, DNAI3, CSNK1G3, CD1A, SPATA19, PTER, IFT74, RP11-313H3.1, SEMA3E, ETAA1, NPVF, RP11-75A9.1, BTBD8, EBAG9, OR6C76, TSPY12P, IL36B, RP11-296O14.1, GCG, NRSN1, TCHHL1, OPN1SW, OR2Z1, SAR1A, KRTAP12-3,
CRIP1P3, ASAH2B, MTCYBP17, RPL13AP5, CEP63, RP11-71B7.1, RP11-611O2.3, GJA8, SPATA31D5P, CEP120, BBOX1, OR5H2, DAZ4, SNRPCP5, IL24, CTD-2089O24.2, RP11-231C18.3, SLC39A6, PIERCE2, TIMM8AP1, OR52R1, ATP6V0E1P1, RP11-432M8.19, RP11-81B10.2, PIGCP1
